Organism: Canis lupus familiaris
Source: Gene Ontology annotations
Aspect: biological process
Evidence codes: IEA electronic annotation

Genes annotated directly (1):
- SIX2 (SIX homeobox 2): involved in, IEA

Further genes annotated to more specific terms (22):
BMP4, FGF1, GATA3, GDNF, GREM1, HES5, HS3ST3A1, IRX3, KIF26B, LGR4, LHX1, LOC489516, NOG, OSR1, PAX8, PKD2, SALL1, SMO, SOX9, WNK4, WNT11, WT1

GO term: nephron morphogenesis
The process in which the anatomical structures of the nephron are generated and organized. A nephron is the functional unit of the kidney.
Identifier: GO:0072028
Parent terms: is a anatomical structure morphogenesis; part of kidney morphogenesis; part of nephron development
Child terms with annotated genes: mesenchymal stem cell maintenance involved in nephron morphogenesis (1); comma-shaped body morphogenesis (2); S-shaped body morphogenesis (4); nephron epithelium morphogenesis (23); metanephric nephron morphogenesis (13)
